Organism: Xenopus tropicalis
Source: Gene Ontology annotations
Aspect: biological process
Evidence codes: IBA biological aspect of ancestor; IEA electronic annotation

Genes annotated directly (1):
- smad2 (SMAD family member 2): acts upstream of or within, IEA | involved in, IBA

Genes annotated directly: involved in, IBA (8):
- smad10 (SMAD family member 10)
- smad4 (SMAD family member 4)
- smad9 (SMAD family member 9)
- smad6.2 (SMAD family member 6, gene 2)
- smad1 (SMAD family member 1)
- smad3 (SMAD family member 3)
- smad7 (SMAD family member 7)
- smad6 (SMAD family member 6)

GO term: SMAD protein signal transduction
An intracellular signaling cassette that starts with the activation of a SMAD protein, leading to the formation of a complex with co-SMADs, which translocates to the nucleus and regulates transcription of specific target genes.
Identifier: GO:0060395
Parent terms: is a intracellular signaling cassette; part of cell surface receptor protein serine/threonine kinase signaling pathway
